inositol lipid-mediated signaling (GO:0048017)
Caenorhabditis elegans, WormEnrichr library Coexpression Predicted GO Biological Process 2018

Set type: genes predicted for the term from their co-expression with genes already linked to it

Genes (200):
unc-52, unc-44, pezo-1, W07E11.1, ears-1, gon-1, F10G7.10, smp-2, ttc-7, emb-9, vps-13D, ctsa-2, unc-26, unc-22, snf-6, ist-1, hda-4, dig-1, pod-2, vps-50, rabx-5, cst-2, jph-1, kcc-2, hpo-13,
tank-1, grk-2, gcy-28, fbxl-3, eat-6, tftc-1, madf-9, mgl-2, lrp-2, trr-1, vps-11, phkb-1, cogc-1, dlk-1, gcy-12, tub-2, K02F3.2, nol-6, nhl-2, mrck-1, R06F6.8, frm-1, vab-10, ace-2, F46B6.6,
agef-1, trak-1, Y54E2A.4, trpp-8, tax-6, Y70G10A.3, slo-1, gap-1, tom-1, unc-33, epi-1, ama-1, unc-16, ceh-18, cca-1, mrp-2, depd-5, egl-8, unc-53, let-363, gon-2, eps-8, tbc-11, bli-3, camt-1,
unc-63, Y54E10A.11, unc-31, nlg-1, sel-2, pry-1, jac-1, ubr-1, gap-3, epg-5, epg-3, dys-1, rle-1, pat-2, smg-1, sma-10, nhx-8, plc-1, vab-19, eat-17, tln-1, daf-2, pde-6, sma-9, zoo-1,
nxf-1, dhc-1, acy-3, daf-8, hgap-2, ced-7, mbl-1, phka-1, tbc-17, tmc-1, unc-68, lin-59, Y45F10D.7, hpo-11, top-3B, catp-7, egl-10, tbc-14, lrk-1, gbf-1, ncr-1, cpna-1, shn-1, unc-73, sdc-3,
uso-1, pat-12, gop-1, rde-12, gck-4, abt-2, unc-13, ten-1, unc-82, mrp-1, ppk-3, him-4, rpm-1, mrp-6, cmtr-1, unc-89, ego-2, psme-4, lrp-1, rha-2, bar-1, egl-19, F46F11.1, pad-1, hecd-1,
ccct-1, deb-1, rbc-1, let-765, klf-1, mca-3, rme-8, rig-6, lat-2, let-805, lpd-3, nep-2, prk-1, itr-1, chc-1, eel-1, plx-1, lin-14, myo-3, xrn-1, apa-2, sca-1, pmr-1, kcc-1, ptp-3,
unc-70, pac-1, Y56A3A.2, adt-2, sax-2, tat-5, tat-2, dgk-1, mlk-1, copa-1, egl-4, hif-1, sec-16A.1, cand-1, F55F10.1, let-2, gcn-1, spl-3, ssl-1, marc-6, par-1, set-16, unc-116, agl-1, nhl-1
